Organism: Homo sapiens
Source: Enrichr library Jensen TISSUES (part 1 of 3)
Set type: genes or proteins expressed in a tissue or cell type
Resource: http://tissues.jensenlab.org/

Genes (8259):
A2BGT6, A6NFM0, AAAS, AACS, AAGAB, AAMP, AAR2, AARS1, AARS2, AASDHPPT, AASS, AATF, ABAT, ABCA13, ABCA7, ABCB1, ABCB10, ABCB4, ABCB7, ABCB8, ABCC1, ABCC11, ABCC3, ABCC4, ABCD1,
ABCD2, ABCD3, ABCD4, ABCE1, ABCF1, ABCF2, ABCF3, ABHD10, ABHD11, ABHD12, ABHD12B, ABHD13, ABHD14A-ACY1, ABHD14B, ABHD15, ABHD16A, ABHD17B, ABI1, ABI2, ABI3, ABL1, ABL2, ABLIM1, ABR, ABRACL,
ABRAXAS1, ABRAXAS2, ABT1, AC092811, ACAA1, ACAA2, ACAD10, ACAD8, ACAD9, ACADM, ACADS, ACADSB, ACADVL, ACAP1, ACAP2, ACAP3, ACAT1, ACAT2, ACBD3, ACBD5, ACBD6, ACD, ACIN1, ACLY, ACO1,
ACO2, ACOT1, ACOT13, ACOT2, ACOT7, ACOT8, ACOT9, ACOX1, ACOX3, ACP1, ACP5, ACRV1, ACSF2, ACSF3, ACSL1, ACSL3, ACSL4, ACSL5, ACSL6, ACSS1, ACSS2, ACTA1, ACTA2, ACTB, ACTBL2,
ACTC1, ACTG1, ACTG2, ACTL6A, ACTL6B, ACTN1, ACTN2, ACTN4, ACTR10, ACTR1A, ACTR1B, ACTR2, ACTR3, ACTR3B, ACTR3C, ACTR5, ACTR6, ACTR8, ACY1, ACYP1, ACYP2, ADA, ADA2, ADAD1, ADAM10,
ADAM17, ADAMTS5, ADAR, ADARB1, ADAT1, ADCY2, ADCY4, ADCY7, ADD1, ADD2, ADD3, ADGRA3, ADGRB3, ADGRE2, ADGRE5, ADGRG4, ADH5, ADISSP, ADK, ADNP, ADO, ADORA2A, ADPGK, ADPRH, ADPRHL1,
ADPRS, ADRM1, ADSL, ADSS2, AFDN, AFF3, AFF4, AFG2A, AFG2B, AFG3L2, AFTPH, AGA, AGAP2, AGFG1, AGFG2, AGGF1, AGK, AGL, AGMAT, AGO1, AGO2, AGO3, AGO4, AGPAT1, AGPAT2,
AGPAT3, AGPAT5, AGPS, AGTPBP1, AGTRAP, AHCTF1, AHCY, AHCYL1, AHCYL2, AHNAK, AHNAK2, AHSA1, AHSG, AIDA, AIF1, AIFM1, AIM2, AIMP1, AIMP2, AIP, AIRIM, AJUBA, AK2, AK3, AK5,
AK9, AKAP1, AKAP10, AKAP11, AKAP13, AKAP17A, AKAP6, AKAP7, AKAP8, AKAP8L, AKAP9, AKNA, AKR1A1, AKR1B1, AKR1B10, AKR1B15, AKR1C1, AKR1C2, AKR1C3, AKR1C4, AKR1E2, AKR7A2, AKR7A3, AKT1, AKT1S1,
AKT2, AKT3, AL592170, ALAD, ALB, ALCAM, ALDH16A1, ALDH18A1, ALDH1A1, ALDH1A2, ALDH1A3, ALDH1B1, ALDH2, ALDH3A1, ALDH3A2, ALDH3B2, ALDH4A1, ALDH5A1, ALDH6A1, ALDH7A1, ALDH8A1, ALDH9A1, ALDOA, ALDOB, ALDOC,
ALG1, ALG10, ALG10B, ALG12, ALG13, ALG2, ALG3, ALG5, ALG6, ALG8, ALG9, ALK, ALKBH4, ALKBH5, ALKBH8, ALMS1, ALOX5, ALOX5AP, ALPK1, ALPL, ALYREF, AMBP, AMDHD2, AMFR, AMH,
AMOT, AMOTL1, AMPD1, AMPD2, AMPD3, AMPH, AMZ2, ANAPC1, ANAPC10, ANAPC2, ANAPC4, ANAPC5, ANAPC7, ANGEL1, ANGPTL2, ANK2, ANK3, ANKEF1, ANKFY1, ANKH, ANKHD1, ANKIB1, ANKK1, ANKLE2, ANKMY2,
ANKRD11, ANKRD12, ANKRD13A, ANKRD13D, ANKRD17, ANKRD18A, ANKRD26, ANKRD27, ANKRD28, ANKRD30B, ANKRD34C, ANKRD36, ANKRD44, ANKRD52, ANKRD54, ANKS1A, ANKS1B, ANKZF1, ANO2, ANO6, ANP32A, ANP32B, ANP32D, ANP32E, ANPEP,
ANTXR1, ANTXR2, ANXA1, ANXA11, ANXA13, ANXA2, ANXA3, ANXA4, ANXA5, ANXA6, ANXA7, ANXA8, ANXA8L1, AOAH, AP1AR, AP1B1, AP1G1, AP1G2, AP1M1, AP1M2, AP1S1, AP1S2, AP1S3, AP2A1, AP2A2,
AP2B1, AP2M1, AP2S1, AP3B1, AP3B2, AP3D1, AP3M1, AP3M2, AP3S1, AP4B1, AP4E1, AP4M1, AP5M1, AP5S1, AP5Z1, APAF1, APBA3, APBB1, APBB1IP, APEH, APEX1, APH1A, APH1B, API5, APIP,
APLP2, APMAP, APOB, APOBEC2, APOBEC3B, APOBEC3C, APOBEC3D, APOBEC3F, APOBEC3G, APOBR, APOC3, APOE, APOL2, APOL3, APOL4, APOO, APOOL, APP, APPL1, APPL2, APRT, APTX, AQP7, AQR, AR,
ARAF, ARAP1, ARB2A, ARCN1, ARF1, ARF3, ARF4, ARF5, ARF6, ARFGAP1, ARFGAP2, ARFGAP3, ARFGEF1, ARFGEF2, ARFIP1, ARFIP2, ARGLU1, ARHGAP1, ARHGAP12, ARHGAP15, ARHGAP17, ARHGAP18, ARHGAP20, ARHGAP24, ARHGAP25,
ARHGAP26, ARHGAP27, ARHGAP30, ARHGAP31, ARHGAP32, ARHGAP33, ARHGAP35, ARHGAP4, ARHGAP44, ARHGAP45, ARHGAP5, ARHGAP9, ARHGDIA, ARHGDIB, ARHGEF1, ARHGEF12, ARHGEF17, ARHGEF18, ARHGEF2, ARHGEF28, ARHGEF35, ARHGEF5, ARHGEF6, ARHGEF7, ARHGEF9,
ARID1A, ARID1B, ARID2, ARID3A, ARID4A, ARID4B, ARID5B, ARIH1, ARIH2, ARK2N, ARL1, ARL11, ARL14EP, ARL17B, ARL2, ARL2BP, ARL3, ARL5A, ARL5B, ARL5C, ARL6IP1, ARL6IP4, ARL6IP5, ARL6IP6, ARL8A,
ARL8B, ARLN, ARMC1, ARMC10, ARMC6, ARMC8, ARMC9, ARMCX3, ARMH3, ARNT, ARPC1A, ARPC2, ARPC3, ARPC4, ARPC5, ARPC5L, ARPP19, ARRB1, ARRB2, ARRDC1, ARSA, ART4, ASAH1, ASAP1, ASAP2,
ASB14, ASB16, ASCC1, ASCC2, ASCC3, ASF1A, ASGR1, ASH2L, ASL, ASMTL, ASPH, ASPM, ASPSCR1, ATAD1, ATAD2, ATAD2B, ATAD3A, ATAD3B, ATAD3C, ATCAY, ATE1, ATF1, ATF2, ATF4, ATF7,
ATF7IP, ATG101, ATG12, ATG13, ATG14, ATG16L1, ATG16L2, ATG2A, ATG2B, ATG3, ATG4B, ATG4C, ATG4D, ATG5, ATG7, ATG9A, ATIC, ATL1, ATL2, ATL3, ATM, ATOX1, ATP10A, ATP10D, ATP11A,
ATP11B, ATP11C, ATP12A, ATP13A1, ATP1A1, ATP1A2, ATP1A3, ATP1A4, ATP1B1, ATP1B3, ATP2A1, ATP2A2, ATP2A3, ATP2B1, ATP2B2, ATP2B3, ATP2B4, ATP2C1, ATP4A, ATP5F1A, ATP5F1B, ATP5F1C, ATP5F1D, ATP5F1E, ATP5F1EP2,
ATP5IF1, ATP5MC1, ATP5MC2, ATP5MC3, ATP5ME, ATP5MF, ATP5MG, ATP5MJ, ATP5MK, ATP5PB, ATP5PD, ATP5PF, ATP5PO, ATP6AP1, ATP6AP2, ATP6V0A1, ATP6V0A2, ATP6V0A4, ATP6V0C, ATP6V0D1, ATP6V1A, ATP6V1B1, ATP6V1B2, ATP6V1C1, ATP6V1C2,
ATP6V1D, ATP6V1E1, ATP6V1F, ATP6V1G1, ATP6V1G2, ATP6V1H, ATP8A1, ATP8A2, ATP8B4, ATPAF2, ATR, ATRIP, ATRX, ATXN10, ATXN1L, ATXN2, ATXN2L, ATXN3, ATXN7, ATXN7L2, AUH, AUP1, AURKAIP1, AVEN, AVIL,
AVL9, AXDND1, AZGP1, AZIN2, AZU1, B2M, B3GAT3, B3GLCT, B4DLE8, B4DUG6, B4GALT1, B4GALT5, BABAM1, BABAM2, BACH1, BACH2, BAG2, BAG4, BAG5, BAG6, BAK1, BANF1, BANK1, BANP, BASP1,
BATF3, BAX, BAZ1A, BAZ1B, BAZ2A, BBC3, BBS9, BBX, BCAP29, BCAP31, BCAR3, BCAS2, BCAS3, BCAS4, BCAT2, BCCIP, BCHE, BCKDHA, BCKDHB, BCL10, BCL11A, BCL11B, BCL2, BCL2L1, BCL2L11,
BCL2L12, BCL2L13, BCL2L14, BCL3, BCL7A, BCL7B, BCL7C, BCLAF1, BCOR, BCR, BCS1L, BDH1, BDH2, BDP1, BECN1, BEND5, BET1, BET1L, BFSP1, BGLAP, BHLHE22, BICD1, BICD2, BICRA, BICRAL,
BID, BIN1, BIN2, BIN3, BIRC2, BIRC3, BIRC6, BKGD, BLK, BLM, BLMH, BLNK, BLOC1S1, BLOC1S2, BLOC1S3, BLOC1S4, BLOC1S5, BLOC1S6, BLTP2, BLTP3A, BLTP3B, BLVRA, BLVRB, BMERB1, BMI1,
BMP2K, BMS1, BNIP1, BNIP2, BNIP3, BNIP3L, BOD1, BOD1L1, BOLA2, BOLA2B, BORCS5, BORCS6, BORCS8-MEF2B, BPGM, BPHL, BPNT1, BPNT2, BPTF, BRAF, BRAP, BRAT1, BRCC3, BRD1, BRD2, BRD3,
BRD4, BRD7, BRD8, BRD9, BRDT, BRF1, BRI3BP, BRIX1, BRMS1, BROX, BRPF1, BRPF3, BRWD3, BSCL2, BSDC1, BSG, BSN, BSPRY, BST1, BST2, BTAF1, BTBD2, BTBD9, BTF3, BTF3L4,
BTK, BTLA, BTN2A1, BTN3A1, BTN3A2, BTN3A3, BTRC, BUB3, BUD13, BUD23, BUD31, BYSL, BZW1, BZW2, C10orf67, C11orf58, C11orf68, C12orf43, C15orf40, C16orf54, C16orf86, C17orf75, C19orf38, C19orf53, C1D,
C1GALT1, C1GALT1C1, C1orf162, C1orf167, C1orf174, C1orf226, C1orf35, C1orf87, C1QBP, C1QTNF9, C21orf58, C22orf23, C22orf39, C2CD2L, C2CD5, C2orf15, C2orf42, C2orf68, C2orf69, C2orf81, C3, C3orf38, C4A, C4B, C4orf17,
C5AR1, C5orf22, C5orf24, C6orf120, C6orf47, C8orf33, C8orf44, C8orf58, C8orf82, C9, C9orf78, CA2, CA5B, CAAP1, CAB39, CAB39L, CABIN1, CABLES1, CACNA1B, CACNG2, CACNG6, CACTIN, CACUL1, CACYBP, CAD,
CADPS, CAGE1, CALB2, CALCOCO1, CALCOCO2, CALD1, CALM1, CALM2, CALM3, CALML3, CALR, CALU, CAMK1, CAMK1D, CAMK2A, CAMK2D, CAMK2G, CAMKK2, CAMLG, CAMSAP1, CAMSAP2, CAMTA2, CAND1, CAND2, CANT1,
CANX, CAP1, CAP2, CAPG, CAPN1, CAPN15, CAPN2, CAPN3, CAPN7, CAPN8, CAPNS1, CAPRIN1, CAPZA1, CAPZA2, CAPZB, CARD10, CARD11, CARD16, CARD19, CARD8, CARD9, CARHSP1, CARM1, CARMIL2, CARNS1,
CARS1, CARS2, CASC3, CASD1, CASK, CASKIN1, CASP1, CASP10, CASP2, CASP3, CASP4, CASP5, CASP6, CASP7, CASP8, CASP9, CASQ1, CASS4, CAST, CASTOR1, CAT, CAV3, CAVIN2, CBFA2T3, CBFB,
CBL, CBLB, CBLL1, CBR1, CBR3, CBR4, CBX1, CBX3, CBX4, CBX5, CBX6, CBX7, CBX8, CC2D1A, CC2D1B, CCAR1, CCAR2, CCDC102A, CCDC106, CCDC117, CCDC12, CCDC124, CCDC127, CCDC13, CCDC134,
CCDC137, CCDC138, CCDC141, CCDC144A, CCDC149, CCDC150, CCDC169, CCDC169-SOHLH2, CCDC171, CCDC174, CCDC175, CCDC180, CCDC181, CCDC186, CCDC191, CCDC22, CCDC25, CCDC28A, CCDC32, CCDC33, CCDC43, CCDC47, CCDC50, CCDC51, CCDC59,
CCDC6, CCDC62, CCDC63, CCDC66, CCDC70, CCDC73, CCDC77, CCDC80, CCDC82, CCDC85A, CCDC86, CCDC88A, CCDC88B, CCDC88C, CCDC9, CCDC90B, CCDC91, CCDC93, CCDC97, CCL13, CCL24, CCL5, CCM2, CCN5, CCNB3,
CCNC, CCNDBP1, CCNG1, CCNH, CCNK, CCNL1, CCNL2, CCNT1, CCNT2, CCNY, CCR6, CCR7, CCS, CCT2, CCT3, CCT4, CCT5, CCT6A, CCT6B, CCT7, CCT8, CCZ1, CCZ1B, CD109, CD14,
CD163, CD180, CD19, CD2, CD200, CD22, CD247, CD27, CD2AP, CD2BP2, CD300A, CD300LF, CD302, CD33, CD36, CD37, CD38, CD3D, CD3E, CD4, CD40, CD44, CD46, CD47, CD48,
CD5, CD53, CD55, CD58, CD59, CD6, CD63, CD68, CD7, CD70, CD74, CD79A, CD79B, CD81, CD82, CD84, CD8A, CD9, CD93, CD99, CD99L2, CDA, CDAN1, CDC123, CDC16,
CDC23, CDC27, CDC34, CDC37, CDC37L1, CDC40, CDC42, CDC42BPB, CDC42SE2, CDC45, CDC50A, CDC50B, CDC5L, CDC73, CDCA7L, CDH19, CDH2, CDH8, CDH9, CDIPT, CDK11A, CDK12, CDK13, CDK14, CDK15,
CDK16, CDK17, CDK18, CDK19, CDK2, CDK20, CDK2AP1, CDK2AP2, CDK4, CDK5, CDK5R1, CDK5RAP3, CDK6, CDK7, CDK8, CDK9, CDKAL1, CDKL1, CDKL2, CDKL3, CDKL5, CDKN1B, CDKN2AIP, CDS1, CDS2,
CDV3, CDY1, CDY1B, CDY2A, CDYL, CEACAM1, CEBPB, CEBPD, CEBPG, CEBPZ, CELA3A, CELF1, CELF2, CELF6, CEMIP, CEMIP2, CENPA, CENPB, CENPC, CENPE, CENPF, CENPH, CENPI, CENPL, CENPP,
CENPV, CEP104, CEP112, CEP120, CEP135, CEP162, CEP164, CEP170, CEP170B, CEP192, CEP20, CEP250, CEP290, CEP295, CEP350, CEP41, CEP43, CEP44, CEP57, CEP63, CEP68, CEP76, CEP83, CEP97, CERS2,
CERS6, CERT1, CES1, CETN1, CETN2, CETN3, CFAP100, CFAP184, CFAP20, CFAP298, CFAP36, CFAP410, CFAP418, CFAP45, CFAP52, CFAP54, CFAP57, CFAP58, CFAP61, CFAP97D1, CFDP1, CFL1, CFL2, CFTR, CGAS,
CGGBP1, CGNL1, CHAMP1, CHCHD1, CHCHD2, CHCHD3, CHCHD4, CHCHD6, CHD1, CHD1L, CHD2, CHD3, CHD4, CHD5, CHD6, CHD7, CHD8, CHD9, CHEK2, CHERP, CHID1, CHLSN, CHM, CHML, CHMP1A,
CHMP2A, CHMP2B, CHMP3, CHMP4B, CHMP4C, CHMP5, CHMP6, CHMP7, CHORDC1, CHP1, CHPF, CHPF2, CHPT1, CHRNE, CHST11, CHSY1, CHSY3, CHTOP, CHUK, CHURC1-FNTB, CIAO1, CIAO2A, CIAO2B, CIAO3, CIAPIN1,
CIART, CIB1, CIBAR2, CIC, CIITA, CILK1, CIP2A, CIRBP, CIROZ, CIRSR, CISD1, CISD2, CIT, CIZ1, CKAP4, CKAP5, CKB, CKMT1A, CKMT1B, CKMT2, CLASP1, CLASP2, CLASRP, CLC, CLCC1,
CLCN6, CLCN7, CLCNKB, CLDND1, CLEC14A, CLEC16A, CLEC17A, CLEC2D, CLGN, CLIC1, CLIC2, CLIC4, CLIC5, CLINT1, CLIP1, CLIP2, CLK1, CLK4, CLMN, CLN5, CLN6, CLN8, CLNS1A, CLP1, CLPB,
CLPP, CLPTM1, CLPTM1L, CLPX, CLTA, CLTB, CLTC, CLU, CLUH, CLYBL, CMAS, CMC1, CMC2, CMC4, CMPK1, CMPK2, CMSS1, CMTM3, CMTM6, CMTM7, CMTR1, CMTR2, CMYA5, CNBP, CNDP2,
CNEP1R1, CNIH4, CNKSR3, CNN2, CNN3, CNNM2, CNNM3, CNNM4, CNOT1, CNOT10, CNOT11, CNOT12, CNOT2, CNOT3, CNOT4, CNOT6, CNOT6L, CNOT7, CNOT9, CNP, CNPY2, CNPY3, CNPY4, CNR2, CNRIP1,
CNST, CNTF, CNTLN, CNTN4, CNTN5, CNTNAP2, CNTNAP3, CNTNAP3B, CNTNAP4, CNTRL, CNTROB, COA1, COA3, COA4, COA6, COA7, COASY, COBLL1, COG1, COG2, COG3, COG4, COG5, COG6, COG7,
COG8, COIL, COL15A1, COL1A1, COL3A1, COL6A6, COLGALT1, COMMD1, COMMD10, COMMD2, COMMD3, COMMD4, COMMD5, COMMD6, COMMD7, COMMD8, COMMD9, COMT, COMTD1, COPA, COPB1, COPB2, COPE, COPG1, COPG2,
COPS2, COPS3, COPS4, COPS5, COPS6, COPS7A, COPS7B, COPS8, COPS9, COPZ1, COQ10B, COQ3, COQ5, COQ6, COQ7, COQ8A, COQ8B, COQ9, CORO1A, CORO1B, CORO1C, CORO2A, CORO6, CORO7-PAM16, COTL1,
COX14, COX15, COX16, COX17, COX19, COX20, COX4I1, COX4I2, COX5A, COX5B, COX6A1, COX6A1P2, COX6B1, COX6C, COX7A2, COX7A2L, COX7B, COX7C, COX8A, COXFA4, CPNE1, CPNE2, CPNE3, CPNE4, CPNE5,
CPNE6, CPNE7, CPNE8, CPNE9, CPOX, CPPED1, CPSF1, CPSF2, CPSF3, CPSF4, CPSF6, CPSF7, CPT1A, CPT1B, CPT2, CPVL, CR1, CR2, CRACD, CRACR2A, CRADD, CRAMP1, CRAT, CRBN, CREB1,
CREBBP, CREBL2, CREBRF, CRELD1, CRELD2, CREM, CRIP1, CRIP2, CRIPT, CRKL, CRLF3, CRMP1, CRNKL1, CROCC, CRTC1, CRTC2, CRYBG1, CRYL1, CRYZ, CRYZL1, CS, CSDE1, CSE1L, CSGALNACT1, CSGALNACT2,
CSK, CSNK1A1, CSNK1A1L, CSNK1D, CSNK1E, CSNK1G1, CSNK1G2, CSNK1G3, CSNK2A1, CSNK2A2, CSNK2B, CSRP1, CST3, CST9L, CSTA, CSTB, CSTF1, CSTF2, CSTF2T, CSTF3, CTAGE1, CTAGE4, CTAGE8, CTAGE9, CTBP1,
CTBP2, CTBS, CTC1, CTCF, CTCFL, CTDNEP1, CTDP1, CTDSP1, CTDSPL, CTDSPL2, CTNNA1, CTNNA2, CTNNBL1, CTNND1, CTPS1, CTPS2, CTR9, CTSA, CTSB, CTSC, CTSD, CTSG, CTSH, CTSK, CTSS,
CTSZ, CTTN, CTTNBP2, CTU1, CTU2, CUBN, CUL1, CUL2, CUL3, CUL4A, CUL4B, CUL5, CUL9, CUTA, CUTC, CUX2, CWC22, CWC25, CWC27, CWF19L1, CWF19L2, CXCR4, CXorf38, CXorf58, CXXC1,
CXXC5, CYB561A3, CYB561D2, CYB5A, CYB5B, CYB5R1, CYB5R2, CYB5R3, CYB5R4, CYBA, CYBB, CYBC1, CYC1, CYCS, CYFIP1, CYFIP2, CYLD, CYP11A1, CYP19A1, CYP20A1, CYP26B1, CYP26C1, CYP27A1, CYP2C19, CYP2C9,
CYP2D6, CYP2W1, CYP7B1, CYRIA, CYRIB, CYTH1, CYTH2, CYTH3, CYTH4, CYTIP, CZIB, D2HGDH, DAAM1, DAB2, DAB2IP, DAD1, DAG1, DAGLB, DAP3, DAPK1, DAPK2, DAPK3, DAPP1, DARS1, DARS2,
DAXX, DAZAP1, DBI, DBN1, DBNL, DBR1, DBT, DCAF1, DCAF11, DCAF13, DCAF5, DCAF7, DCAF8, DCAKD, DCD, DCK, DCLK2, DCLK3, DCN, DCP1B, DCPH1, DCPS, DCTD, DCTN1, DCTN2,
DCTN3, DCTN4, DCTN6, DCTPP1, DCUN1D1, DCUN1D2, DCUN1D4, DCUN1D5, DCXR, DDA1, DDAH1, DDAH2, DDB1, DDB2, DDC, DDHD1, DDHD2, DDI1, DDI2, DDIT3, DDOST, DDRGK1, DDT, DDTL, DDX1,
DDX10, DDX11, DDX17, DDX18, DDX19A, DDX19B, DDX20, DDX21, DDX23, DDX24, DDX25, DDX27, DDX28, DDX31, DDX39A, DDX39B, DDX3X, DDX3Y, DDX4, DDX41, DDX42, DDX46, DDX47, DDX49, DDX5,
DDX50, DDX51, DDX52, DDX54, DDX55, DDX56, DDX59, DDX6, DDX60, DDX60L, DEAF1, DECR1, DEF6, DEF8, DEFA1, DEFA1B, DEFA3, DEGS1, DEK, DELE1, DENND10, DENND1A, DENND1B, DENND1C, DENND2A,
DENND2C, DENND2D, DENND3, DENND4A, DENND4B, DENND4C, DENND5B, DENR, DEPDC5, DEPTOR, DERA, DERL1, DERL2, DERL3, DES, DET1, DEUP1, DFFA, DFFB, DGAT1, DGKA, DGKB, DGKG, DGKI, DGKQ,
DGKZ, DGLUCY, DGUOK, DHCR24, DHCR7, DHH, DHODH, DHRS1, DHRS13, DHRS2, DHRS4, DHRS4L2, DHRS7, DHRS7B, DHTKD1, DHX15, DHX16, DHX29, DHX30, DHX33, DHX34, DHX35, DHX36, DHX37, DHX38,
DHX40, DHX57, DHX8, DHX9, DIABLO, DIAPH1, DIAPH2, DICER1, DIDO1, DIMT1, DIP2A, DIP2B, DIRAS2, DIS3, DIS3L, DIS3L2, DKC1, DLAT, DLD, DLG1, DLG5, DLGAP1, DLGAP2, DLGAP4, DLST,
DMAC1, DMAC2, DMAC2L, DMAP1, DMD, DMKN, DMRTC2, DMWD, DMXL1, DNA2, DNAAF1, DNAAF10, DNAAF3, DNAAF5, DNAH10, DNAH11, DNAH12, DNAH14, DNAH17, DNAH2, DNAH3, DNAH5, DNAH7, DNAH8, DNAH9,
DNAI7, DNAJA1, DNAJA2, DNAJA3, DNAJA4, DNAJB1, DNAJB11, DNAJB12, DNAJB2, DNAJB4, DNAJB5, DNAJB6, DNAJB7, DNAJB8, DNAJC1, DNAJC10, DNAJC11, DNAJC13, DNAJC14, DNAJC16, DNAJC17, DNAJC19, DNAJC2, DNAJC21, DNAJC25,
DNAJC25-GNG10, DNAJC3, DNAJC30, DNAJC5, DNAJC7, DNAJC8, DNAJC9, DNHD1, DNLZ, DNM1, DNM1L, DNM2, DNM3, DNMBP, DNMT1, DNMT3A, DNPEP, DNPH1, DNTTIP1, DNTTIP2, DOCK1, DOCK10, DOCK11, DOCK2, DOCK3,
DOCK4, DOCK5, DOCK6, DOCK7, DOCK8, DOCK9, DOHH, DOK1, DOK2, DOK3, DOLPP1, DOP1A, DOP1B, DPAGT1, DPEP2, DPF1, DPF2, DPF3, DPH1, DPH2, DPH5, DPM1, DPM3, DPP7, DPP8,
DPP9, DPY19L1, DPY19L3, DPY30, DPYD, DPYS, DPYSL2, DPYSL3, DR1, DRAM2, DRAP1, DRG1, DRG2, DRP2, DSC2, DSE, DSG1, DSN1, DSP, DST, DSTN, DTD1, DTNBP1, DTX2, DTX3L,
DTYMK, DUOX1, DUOX2, DUOXA2, DUS1L, DUS2, DUS3L, DUSP11, DUSP12, DUSP13B, DUSP22, DUSP23, DUSP3, DUSP9, DUT, DVL2, DVL3, DXO, DYDC1, DYM, DYNC1H1, DYNC1I1, DYNC1I2, DYNC1LI1, DYNC1LI2,
DYNC2H1, DYNLL1, DYNLRB1, DYNLRB2, DYNLT1, DYNLT3, DYRK1A, DYRK1B, DYSF, E2F4, E2F5, E4F1, E7EMT2, E7ENX8, E9PAM4, EAPP, EARS2, EBAG9, EBF1, EBF2, EBF3, EBF4, EBNA1BP2, EBP, ECD,
ECE1, ECH1, ECHDC1, ECHDC2, ECHDC3, ECHS1, ECI1, ECI2, ECPAS, ECSIT, ECT2, EDC3, EDC4, EDEM1, EDF1, EDIL3, EEA1, EED, EEF1A1, EEF1A2, EEF1B2, EEF1D, EEF1E1, EEF2, EEF2KMT,
EEFSEC, EEIG1, EEIG2, EFCAB14, EFHD1, EFHD2, EFL1, EFR3A, EFR3B, EFS, EFTUD2, EGLN1, EHBP1, EHBP1L1, EHD1, EHD2, EHD3, EHD4, EHMT1, EHMT2, EIF1, EIF1AD, EIF1AX, EIF1AY, EIF1B,
EIF2A, EIF2AK2, EIF2AK4, EIF2B1, EIF2B2, EIF2B3, EIF2B4, EIF2B5, EIF2D, EIF2S1, EIF2S2, EIF2S3, EIF2S3B, EIF3A, EIF3B, EIF3C, EIF3CL, EIF3D, EIF3E, EIF3F, EIF3G, EIF3H, EIF3I, EIF3J, EIF3K,
EIF3L, EIF3M, EIF4A1, EIF4A2, EIF4A3, EIF4B, EIF4E, EIF4E1B, EIF4E2, EIF4EBP1, EIF4EBP2, EIF4EBP3, EIF4ENIF1, EIF4G1, EIF4G2, EIF4G3, EIF4H, EIF5, EIF5A, EIF5A2, EIF5B, EIF6, EIPR1, ELAC2, ELANE,
ELAVL1, ELAVL2, ELAVL4, ELF1, ELF2, ELF4, ELK1, ELK4, ELL, ELMO1, ELMO2, ELMOD2, ELOA, ELOB, ELOC, ELOF1, ELOVL1, ELOVL5, ELP1, ELP2, ELP3, ELP4, ELP5, ELP6, EMB,
EMC1, EMC10, EMC2, EMC3, EMC4, EMC6, EMC7, EMC8, EMD, EMILIN1, EML1, EML2, EML3, EML4, EML5, EML6, EMP3, EMSY, ENAH, ENAM, ENDOD1, ENGASE, ENKUR, ENO1, ENO2,
ENO3, ENOPH1, ENOX1, ENOX2, ENPP1, ENPP2, ENPP4, ENPP6, ENSA, ENTHD1, ENTPD1, ENTPD3, ENTPD4, ENTR1, ENY2, EP300, EP400, EPB41, EPB41L1, EPB41L2, EPB41L3, EPC1, EPG5, EPHA2, EPHA3,
EPHA4, EPHA5, EPHA6, EPHA7, EPHA8, EPHB1, EPHB2, EPHB3, EPHB4, EPHX1, EPHX2, EPM2A, EPM2AIP1, EPN1, EPN3, EPPK1, EPRS1, EPS15, EPS15L1, EPX, ERAL1, ERAP1, ERAP2, ERBIN, ERC1,
ERC2, ERCC2, ERCC3, ERCC4, ERCC5, ERCC6, ERCC6L, ERF, ERG, ERG28, ERGIC1, ERGIC2, ERGIC3, ERH, ERI1, ERI3, ERICH1, ERLEC1, ERLIN1, ERLIN2, ERMN, ERMP1, ERO1A, ERO1B, ERP29,
ERP44, ESAM, ESCO1, ESD, ESF1, ESPN, ESS2, ESYT1, ESYT2, ETF1, ETFA, ETFB, ETFDH, ETFRF1, ETHE1, ETNK1, ETS1, ETV5, ETV6, EVC, EVI2B, EVL, EVPL, EWSR1, EXOC1,
EXOC2, EXOC3, EXOC3L4, EXOC4, EXOC5, EXOC6, EXOC6B, EXOC7, EXOC8, EXOG, EXOSC1, EXOSC10, EXOSC2, EXOSC3, EXOSC4, EXOSC5, EXOSC6, EXOSC7, EXOSC8, EXOSC9, EYS, EZH1, EZH2, EZR, F11R,
F13A1, F5, F7, F8A1, F8A2, F8A3, FAABTP, FAAH2, FABP1, FABP12, FABP5, FABP6, FADD, FAF1, FAF2, FAH, FAHD1, FAHD2A, FAHD2B, FAM107B, FAM111A, FAM114A2, FAM117A, FAM117B, FAM120A,
FAM120A2P, FAM120B, FAM13A, FAM151A, FAM161A, FAM162A, FAM169A, FAM177A1, FAM184A, FAM186B, FAM193A, FAM194C, FAM204A, FAM20B, FAM21D, FAM228B, FAM234B, FAM32A, FAM3C, FAM43B, FAM47A, FAM47B, FAM47C, FAM50A, FAM50B,
FAM53B, FAM76A, FAM76B, FAM81A, FAM86B1, FAM8A1, FAM91A1, FAN1, FANCD2, FANCI, FAR1, FARS2, FARSA, FARSB, FAS, FASN, FASTKD2, FASTKD4, FASTKD5, FAT1, FAT3, FAU, FBH1, FBL, FBLN2,
FBP1, FBP2, FBXL12, FBXL17, FBXL18, FBXL20, FBXL3, FBXO11, FBXO2, FBXO22, FBXO25, FBXO28, FBXO3, FBXO38, FBXO4, FBXO41, FBXO45, FBXO46, FBXO7, FBXO9, FBXW10B, FBXW11, FBXW2, FBXW9, FCER1G,
FCER2, FCF1, FCGR2A, FCGR2B, FCGRT, FCHO1, FCHO2, FCHSD1, FCHSD2, FCMR, FCN1, FCRL5, FCRLA, FCRLB, FCSK, FDFT1, FDPS, FDX1, FDXR, FECH, FEM1C, FEN1, FER1L6, FERMT2, FERMT3,
FERRY3, FES, FGA, FGB, FGD1, FGD2, FGD3, FGD4, FGF3, FGFR1, FGFR1OP2, FGFR2, FGFR3, FGFR4, FGG, FGL2, FGR, FH, FHAD1, FHIP1B, FHIP2A, FHIT, FHL1, FHOD1, FIBP,
FIG4, FIGNL1, FILIP1, FIP1L1, FIS1, FKBP11, FKBP15, FKBP1A, FKBP2, FKBP3, FKBP4, FKBP5, FKBP8, FLACC1, FLAD1, FLCN, FLI1, FLII, FLNA, FLNB, FLNC, FLOT1, FLOT2, FLRT2, FLT1,
FLT3, FLT4, FLYWCH1, FLYWCH2, FMC1, FMN2, FMNL1, FMNL2, FMNL3, FMR1, FN3KRP, FNBP1, FNBP1L, FNBP4, FNDC3A, FNIP1, FNTA, FOCAD, FOXG1, FOXJ1, FOXJ2, FOXJ3, FOXK1, FOXK2, FOXN1,
FOXN2, FOXN3, FOXN4, FOXO1, FOXO3, FOXO4, FOXO6, FOXP1, FOXQ1, FOXRED1, FRA10AC1, FRG1, FRG1BP, FRK, FRMD8, FRMPD4, FRS2, FRY, FRYL, FRZB, FSAF1, FSCN1, FSCN2, FSD1L, FTH1,
FTL, FTO, FTSJ1, FTSJ3, FUBP1, FUBP3, FUCA1, FUNDC1, FUNDC2, FUS, FUT8, FXN, FXR1, FXR2, FYB1, FYCO1, FYN, FYTTD1, G3BP1, G3BP2, G6PD, GAA, GABARAP, GABARAPL2, GABARAPL3,
GABPA, GABPB1, GABRE, GADD45G, GADD45GIP1, GADL1, GAK, GALE, GALK1, GALK2, GALM, GALNT1, GALNT10, GALNT13, GALNT2, GALNT7, GALT, GAMT, GANAB, GANC, GAPDH, GAPDHS, GAPVD1, GAR1, GARS1,
GART, GAS6, GATAD2A, GATAD2B, GATB, GATC, GATD1, GATD3, GATM, GBA2, GBE1, GBF1, GBP1, GBP2, GBP3, GBP4, GBP5, GBP6, GBP7, GCA, GCC1, GCC2, GCDH, GCFC2, GCHFR,
GCLC, GCLM, GCM1, GCN1, GCOM1, GCSAM, GDAP1, GDAP1L1, GDAP2, GDE1, GDF3, GDI1, GDI2, GDPD1, GDPGP1, GEMIN2, GEMIN4, GEMIN5, GEMIN8, GET1, GET3, GET4, GFAP, GFER, GFM1,
GFM2, GFPT1, GFUS, GGA1, GGA2, GGA3, GGACT, GGCT, GGH, GGPS1, GGT7, GHDC, GHITM, GID8, GIGYF1, GIGYF2, GIMAP1, GIMAP4, GIMAP5, GIMAP6, GIMAP7, GIMAP8, GIN1, GIPC1, GIPC3,
GIT1, GIT2, GK, GKN2, GLB1, GLE1, GLG1, GLIPR2, GLMN, GLO1, GLOD4, GLRB, GLRX, GLRX3, GLRX5, GLS, GLS2, GLT8D1, GLTP, GLUD1, GLUD2, GLUL, GLYR1, GM2A, GMDS,
GMEB1, GMEB2, GMFB, GMFG, GMIP, GMPPA, GMPPB, GMPR, GMPR2, GMPS, GNA11, GNA12, GNA13, GNA14, GNA15, GNAI1, GNAI2, GNAI3, GNAL, GNAO1, GNAQ, GNAS, GNAT1, GNAT2, GNAT3,
GNAZ, GNB1, GNB1L, GNB2, GNB3, GNB4, GNB5, GNE, GNG10, GNG2, GNG5, GNG5B, GNG7, GNG8, GNL1, GNL2, GNL3, GNL3L, GNLY, GNPAT, GNPDA1, GNPDA2, GNPNAT1, GNPTAB, GNPTG,
GNS, GOLGA1, GOLGA2, GOLGA3, GOLGA4, GOLGA5, GOLGA6A, GOLGA6B, GOLGA6C, GOLGA6D, GOLGA7, GOLGA8A, GOLGA8B, GOLGA8F, GOLGA8G, GOLGA8N, GOLGA8O, GOLGA8Q, GOLGB1, GOLIM4, GOLM2, GOLPH3, GOLPH3L, GON4L, GON7,
GOPC, GORAB, GORASP1, GORASP2, GOSR1, GOSR2, GOT1, GOT2, GP1BA, GP1BB, GP9, GPA33, GPAA1, GPALPP1, GPANK1, GPAT4, GPATCH1, GPATCH11, GPATCH3, GPATCH4, GPATCH8, GPBP1, GPBP1L1, GPCPD1, GPD1,
GPD1L, GPD2, GPHN, GPHRA, GPHRB, GPI, GPKOW, GPM6A, GPN1, GPN3, GPR107, GPR108, GPR180, GPR183, GPR37, GPR87, GPRASP1, GPS1, GPSM3, GPX1, GPX4, GPX7, GRAMD1B, GRAMD4, GRAP,
GRAP2, GRB2, GRHL3, GRHPR, GRID1, GRID2, GRIK3, GRIPAP1, GRK2, GRK3, GRK5, GRK6, GRN, GRPEL1, GRSF1, GRWD1, GSDMD, GSE1, GSK3A, GSK3B, GSKIP, GSN, GSPT1, GSPT2, GSR

Gene set: B-lymphocyte
